Organism: Homo sapiens
Source: ChEA3 tissue library, innate immunity
Content: genes co-expressed with the factor in samples of this tissue

Co-expressed genes (300):
PZP2P, IGLJCOR18, IFNA16, IFNA1, IFNA21, IFNA5, IFNA13, IFNB1, IFNA14, RPL36P19, IFNL1, IFNA4, GLYATL1P4, PGBD4P5, IFNW1, IFNE, NR5A2, AC006987.6, RP11-44N12.4, IFNA10, IFNA17, PMCH, OR5A1, IFNA7, NEXN,
CTAGE6, IFNA2, IFNA6, KRT18P22, ANKRD20A17P, HMGB1P17, OR4D10, TMEM267, IFNWP19, IFNA8, RP11-360D2.1, OR4D6, MTND6P19, PUS10, MTND2P19, SERPINB13, HSPB1P1, DUX4L9, RP11-512G4.1, TRIM77BP, CLDN8, MTND3P24, RP1-249C1.1, NEU4, AC132479.4,
CTD-2033D24.2, PRAMEF33, SLCO1B1, SCAND3P1, NOL8P1, RP11-754I20.1, C3orf85, RP11-525E9.1, RPL35AP18, OR5D17P, OR1D3P, DBF4, TRIM60P15, OR4N1P, RP11-1082I11.2, OR4A12P, ARL2BPP3, GU182343.7, CDY22P, OR5M11, GLYATL1B, RP11-486M3.2, ADGRF4, OR5M3, KRT8P32,
RP11-1315F8.2, ZNF877P, CTD-2335L22.6, RP11-674I16.1, RP11-481L19.3, PRAMEF10, RP11-745K9.2, ENTPD2, OR2AH1P, USP9YP2, IL18RAP, KRT74, NCR2, C2orf69P4, KRTAP1-4, RPL7AP61, OR8H2, RP11-962G15.2, RP11-566K19.9, RP11-11L12.2, MTCO2P21, AC005559.3, TRIM51DP, CCDC185, GS1-345D13.1,
ERICH3, AC016907.2, RPL21P112, UBE2V1P3, OR51B3P, BNIP3P34, RP11-47A17.2, RP11-463J7.3, MTCO3P46, CEACAMP10, MTND5P18, RP11-116B13.1, SLC47A1P1, RP11-23J9.3, SPO11, OR51A1P, RP11-440I14.4, TUBB4AP1, RP11-187E13.3, RP1-302G2.5, CPA2, UBTFL7, SLC9B1P1, ADAM2, RP1-197J16.2,
OR2D2, WNT10A, RP11-385J1.3, BET1, OR5B21, AC012075.1, AP000647.3, SCGB1D1, MBOAT4, NIPA2P2, MTND1P24, MTND6P10, OR5AC2, AK6P1, HMGB1P46, CTC-258N23.3, IFNWP9, IFNWP4, OR13Z3P, ATP5F1EP1, POU3F1, MTND1P2, GCSAML, COX6B1P6, OR52J1P,
IFNA22P, AC005255.6, RP11-380I20.2, RNF115, BRDTP1, MTND5P4, SSR1P1, NLRP9P1, OR4A5, XKRYP1, XKRYP2, HOXC11, RP11-428G5.1, TSPAN13, RPL5P34, WBP1LP12, RPSAP72, WARS1P1, RPL31P20, MS4A12, MTND2P33, ZNF602P, NDUFA5P9, IFNL3, RP13-644M16.1,
RP11-335L23.2, IFIT2, VN1R7P, CTD-2552B11.3, RP11-293B7.1, UGT2B29P, TRIM60P13, IFNWP18, DSC1, EID3, SPAG6, TTLL8, RP11-197O8.1, FGF7P2, MRPS17P5, ALPG, TOPORSLP, AC245015.1, IL12A, MAGEC1, PGBD4P8, SLC32A1, DKK1, IGKV2-38, RP11-565H13.3,
KLK15, PSMD5, OR5F2P, IKZF2, RP3-393B19.1, HAO1, FGB, OR4D5, KRTAP4-11, OR10T1P, USP9YP13, AC004019.10, RBMY2EP, MMP13, HTR4, TMEM256P1, ARHGAP11B, HYDIN, GEMIN8P2, FXYD2, FTHL17, RP11-140C18.2, LTA, SSTR3, FAM166AP6,
MUC4, DUSP11, RNF11P2, GPR78, XKRYP4, XKRYP5, SH2D4A, IFNWP15, RP11-24M17.5, RP11-822E23.4, IFNA11P, RP11-645C24.4, SHISA3, IFNL2, EPGN, MTCO2P16, HARS1, NF1P1, LINC02914, SCARA5, RP11-174C7.3, RP11-573G6.2, RP11-367H5.8, GALNT3, RP11-12N13.2,
CTB-16J4.1, DNAJB4, KRT20, NDUFS5P5, FOXC1, SEC61B, PRSS59P, RAMP2, CEP126, RP11-566K19.5, HSPA8P17, SEC24A, ALG2, FUNDC2P3, KLHL41, RP11-467I20.4, NANOGP10, KRT90P, AC115115.4, IQCB2P, KRTAP9-8, RP1-321E8.4, TNP2, CTD-2651C21.3, RP11-760D2.4,
RHEX, BCL2L13, KRT18P46, UBE2A, UGT2B26P, RPS26P21, AC104389.31, HMGB3P23, OR9G1, CT83, KRTAP5-5, SNRPGP7, BIK, OR4N3P, LCE5A, OR2J4P, OTUD4P1, OR5A2, MTCO2P17, IFNWP5, IGLV11-55, HTATSF1P1, RPL23AP10, RP11-417D4.1, RP11-794P6.2

Transcription factor: FOXA1 (forkhead box A1)
